microRNA set: CGACCGG
Species: Homo sapiens
Database: miEAA, miRBase Seed family mature

microRNAs (1):
hsa-miR-1307-5p
